nephrogenic mesenchyme development
Mus musculus, Gene Ontology annotations

The biological process whose specific outcome is the progression of a nephrogenic mesenchyme from an initial condition to its mature state. This process begins with the formation of nephrogenic mesenchyme and ends with the mature structure. Nephrogenic mesenchyme is the tissue made up of loosely connected mesenchymal cells in the nephron.

Identifier: GO:0072076
Parent terms: is a kidney mesenchyme development; part of nephron development
Child terms with annotated genes: nephrogenic mesenchyme morphogenesis (2)
Aspect: biological process
Evidence codes: IMP mutant phenotype

Genes annotated directly (1):
- Foxd1 (forkhead box D1): involved in, IMP PMID:15634693

Further genes annotated to more specific terms (2):
Bmp7, Smad4
